microRNA set: activin receptor activity, type I (GO:0016361)
Species: Rattus norvegicus
Database: miEAA, GO Annotations indirect mature

microRNAs (7):
rno-miR-290, rno-miR-30b-5p, rno-miR-30c-5p, rno-miR-30e-5p, rno-miR-130a-3p, rno-miR-382-5p, rno-miR-30a-5p
